GO term: organophosphate metabolic process
Species: Bos taurus
Database: Gene Ontology annotations
Description: The chemical reactions and pathways involving organophosphates, any phosphate-containing organic compound.
Identifier: GO:0019637
Synonyms: organophosphate metabolism
Parent terms: is a phosphorus metabolic process
Child terms with annotated genes: fructose 6-phosphate metabolic process (8); fructose 2,6-bisphosphate metabolic process (4); phosphocreatine metabolic process (4); phospholipid metabolic process (264); nucleoside phosphate metabolic process (351); glyceraldehyde-3-phosphate metabolic process (7); ribose phosphate metabolic process (178); fructose 1,6-bisphosphate metabolic process (4); beta-D-galactose catabolic process via UDP-galactose, Leloir pathway (3); thiamine diphosphate metabolic process (5); pyridoxal 5'-phosphate metabolic process (3); molybdopterin cofactor metabolic process (6); inositol phosphate metabolic process (13); organophosphate catabolic process (119); glucose 6-phosphate metabolic process (16); alditol phosphate metabolic process (11); carbamoyl phosphate metabolic process (1); organophosphate biosynthetic process (355)
Aspect: biological process
Further genes annotated only to more specific terms: 653
Evidence codes: IEA electronic annotation

Genes annotated directly (1):
- HK3 (hexokinase 3): involved in, IEA
